Organism: Homo sapiens
Source: MSigDB 2026.2.Hs, Human Phenotype Ontology

Members (16):
SRD5A3 ALG9 B4GALT1 DPAGT1 DPM1 MGAT2 ALG8 PMM2 SLC37A4 ALG6 SERPINC1 PGM1 MPI DPM2 AHCY ALG12

Set: HP_REDUCED_ANTITHROMBIN_III_ACTIVITY
Reduced antithrombin III activity. An abnormality of coagulation related to a decreased concentration of antithrombin-III. [https://orcid.org/0000-0002-0736-9199]
Exact source: HP:0001976
